EXOC7
Homo sapiens, miEAA, miRTarBase mature

microRNAs (37):
hsa-miR-1237-3p, hsa-miR-1248, hsa-miR-125b-5p, hsa-miR-1266-3p, hsa-miR-130b-5p, hsa-miR-155-5p, hsa-miR-18a-3p, hsa-miR-19a-3p, hsa-miR-19b-3p, hsa-miR-3074-5p, hsa-miR-3120-5p, hsa-miR-331-3p, hsa-miR-3684, hsa-miR-374c-5p, hsa-miR-4292, hsa-miR-4308, hsa-miR-4691-5p, hsa-miR-4753-3p, hsa-miR-4768-5p, hsa-miR-4777-3p, hsa-miR-483-3p, hsa-miR-615-3p, hsa-miR-627-3p, hsa-miR-655-3p, hsa-miR-6740-3p,
hsa-miR-6749-3p, hsa-miR-6777-3p, hsa-miR-6791-5p, hsa-miR-6792-3p, hsa-miR-6817-3p, hsa-miR-6833-3p, hsa-miR-6868-3p, hsa-miR-6873-3p, hsa-miR-6888-3p, hsa-miR-7110-3p, hsa-miR-7152-5p, hsa-miR-942-5p
